Organism: Homo sapiens
Source: Harmonizome dataset GDSC Cell Line Gene Expression Profiles
Set type: cell line
Association: gene-cell line associations by differential expression of gene across cell lines
Measurement: gene expression by microarray

High expression (100):
- SLN (sarcolipin)
- NDP (norrin cystine knot growth factor NDP)
- PLOD1 (procollagen-lysine,2-oxoglutarate 5-dioxygenase 1)
- CA6 (carbonic anhydrase 6)
- HAB1
- SERPINI1 (serpin family I member 1)
- APOO (apolipoprotein O)
- ARSF (arylsulfatase F)
- ANGPTL2 (angiopoietin like 2)
- JAM2 (junctional adhesion molecule 2)
- EML1 (EMAP like 1)
- PLA2G5 (phospholipase A2 group V)
- SGCB (sarcoglycan beta)
- RBBP7 (RB binding protein 7, chromatin remodeling factor)
- MYL3 (myosin light chain 3)
- BTG3 (BTG anti-proliferation factor 3)
- CALD1 (caldesmon 1)
- ARSJ (arylsulfatase family member J)
- MCHR1 (melanin concentrating hormone receptor 1)
- ST8SIA5 (ST8 alpha-N-acetyl-neuraminide alpha-2,8-sialyltransferase 5)
- BGLAP (bone gamma-carboxyglutamate protein)
- MEOX2 (mesenchyme homeobox 2)
- SAP30 (Sin3A associated protein 30)
- AQP1 (aquaporin 1 (Colton blood group))
- LBP (lipopolysaccharide binding protein)
- HHIPL2 (HHIP like 2)
- MEF2A (myocyte enhancer factor 2A)
- ABCB4 (ATP binding cassette subfamily B member 4)
- PRUNE2 (prune homolog 2 with BCH domain)
- PDK3 (pyruvate dehydrogenase kinase 3)
- SEPTIN4 (septin 4)
- PHTF1 (putative homeodomain transcription factor 1)
- EFHC2 (EF-hand domain containing 2)
- PHTF2 (putative homeodomain transcription factor 2)
- ENO1 (enolase 1)
- SYNC (syncoilin, intermediate filament protein)
- PIPOX (pipecolic acid and sarcosine oxidase)
- VAMP4 (vesicle associated membrane protein 4)
- TGFA (transforming growth factor alpha)
- RIT1 (Ras like without CAAX 1)
- NID1 (nidogen 1)
- BACE1 (beta-secretase 1)
- FBXL5 (F-box and leucine rich repeat protein 5)
- PRDX4 (peroxiredoxin 4)
- ATXN1 (ataxin 1)
- PCYOX1 (prenylcysteine oxidase 1)
- GUSB (glucuronidase beta)
- ELP1 (elongator acetyltransferase complex subunit 1)
- THY1 (Thy-1 cell surface antigen)
- MXRA5 (matrix remodeling associated 5)
- BAALC (BAALC binder of MAP3K1 and KLF4)
- DKK3 (dickkopf Wnt signaling pathway inhibitor 3)
- LAMP2 (lysosome associated membrane protein 2)
- DCAF6 (DDB1 and CUL4 associated factor 6)
- PIAS2 (protein inhibitor of activated STAT 2)
- FZD7 (frizzled class receptor 7)
- PHKG1 (phosphorylase kinase catalytic subunit gamma 1)
- RHCE (Rh blood group CcEe antigens)
- SATB2 (SATB homeobox 2)
- TGM5 (transglutaminase 5)
- P4HA1 (prolyl 4-hydroxylase subunit alpha 1)
- CALU (calumenin)
- NOL3 (nucleolar protein 3)
- ZNF385D (zinc finger protein 385D)
- DIXDC1 (DIX domain containing 1)
- IGFBP5 (insulin like growth factor binding protein 5)
- ANGPT2 (angiopoietin 2)
- AZIN1 (antizyme inhibitor 1)
- COL1A2 (collagen type I alpha 2 chain)
- SSPN (sarcospan)
- NCAPG2 (non-SMC condensin II complex subunit G2)
- SCARA3 (scavenger receptor class A member 3)
- PEA15 (proliferation and apoptosis adaptor protein 15)
- POU3F3 (POU class 3 homeobox 3)
- INSIG2 (insulin induced gene 2)
- C1QL1 (complement C1q like 1)
- SFRP1 (secreted frizzled related protein 1)
- EXT2 (exostosin glycosyltransferase 2)
- RNASE1 (ribonuclease A family member 1, pancreatic)
- TAF9B (TATA-box binding protein associated factor 9b)
- LAPTM4A (lysosomal protein transmembrane 4 alpha)
- CP (ceruloplasmin)
- SULF1 (sulfatase 1)
- FOXF1 (forkhead box F1)
- RHD (Rh blood group D antigen)
- CA9 (carbonic anhydrase 9)
- OR2C1 (olfactory receptor family 2 subfamily C member 1)
- AGT (angiotensinogen)
- POU3F2 (POU class 3 homeobox 2)
- TMEM100 (transmembrane protein 100)
- KCTD9 (potassium channel tetramerization domain containing 9)
- FER1L4 (fer-1 like family member 4 (pseudogene))
- SPARCL1 (SPARC like 1)
- RHEB (Ras homolog, mTORC1 binding)
- RGS2 (regulator of G protein signaling 2)
- NUP42 (nucleoporin 42)
- CHL1 (cell adhesion molecule L1 like)
- CBR3 (carbonyl reductase 3)
- TACC1 (transforming acidic coiled-coil containing protein 1)
- GOLIM4 (golgi integral membrane protein 4)

Low expression (125):
CDK3 LSP1 IPO4 LTBR KATNIP TUFM WDR43 TPK1 CNTNAP2 RPS7 SRSF5 CD55 TSFM LRRC47 CEP104 KLHL29 THOC5 KLK5 LTB4R BRAP ZNF267 ACO2 SCTR SLC5A2 TES
HNRNPL EPN1 TNRC6B STEAP4 EIPR1 DDX21 GALT MAP3K9 HPN RANBP17 LRRC8D PARP8 LAMC3 TWNK MTG1 HTATIP2 PA2G4 KRT18 RPS29 ICAM5 ACADSB MSR1 RPS19 TESPA1 SMARCA5
TREM2 CSNK1D GFOD3P PRP4K AHSA1 APEX1 TOPORS ZNF408 MDM4 DCAF4 MRPS2 CHORDC1 TAF4B EPRS1 GMDS STAT6 ATF4 ACIN1 CLEC4A RAB11FIP1 TIMM9 SGPL1 PMP2 SERPINB13 LYRM4
ZNF33B SMYD5 MKRN1 ANGEL1 RNASEH1 MTMR3 RNF31 FANCE RPS9 TXN2 EDC3 UBAP2 XRCC6 NAA16 RSL1D1 ABRAXAS2 ZNF516 ENTPD5 RPL3 MRPL44 PNMT TUG1 ADSL TCOF1 SNU13
TCHH HSPA6 MRTFA TSHB H3C2 AHCY PPID OCM LARP4B IL23A PPM1H HMGCS1 NOLC1 POLDIP3 DOK2 DCAF7 ATF7 RECQL5 RNF40 CAD TSPAN32 PDCD11 FGF6 RPL22 POLR1D

Set: D-542MG
